Organism: Homo sapiens
Source: miEAA, miRWalk GO mature

microRNAs (49):
hsa-miR-455-3p, hsa-miR-181b-5p, hsa-miR-103a-3p, hsa-miR-18a-5p, hsa-miR-769-5p, hsa-miR-1-3p, hsa-miR-29c-3p, hsa-miR-542-5p, hsa-miR-30d-5p, hsa-miR-935, hsa-miR-130b-3p, hsa-miR-30a-5p, hsa-miR-16-5p, hsa-miR-22-3p, hsa-miR-421, hsa-let-7a-5p, hsa-miR-1260b, hsa-miR-126-3p, hsa-miR-1180-3p, hsa-miR-1296-5p, hsa-miR-671-5p, hsa-miR-148b-3p, hsa-miR-484, hsa-miR-30c-5p, hsa-miR-15b-5p,
hsa-miR-197-3p, hsa-miR-877-3p, hsa-miR-374b-5p, hsa-miR-210-3p, hsa-miR-378a-3p, hsa-miR-17-5p, hsa-miR-124-3p, hsa-miR-335-5p, hsa-miR-196a-5p, hsa-miR-191-5p, hsa-miR-27b-3p, hsa-miR-1913, hsa-miR-26b-5p, hsa-miR-19b-3p, hsa-miR-615-3p, hsa-miR-183-5p, hsa-let-7f-5p, hsa-miR-324-3p, hsa-miR-92a-3p, hsa-miR-17-3p, hsa-miR-99a-5p, hsa-miR-186-5p, hsa-miR-181a-5p, hsa-miR-92b-3p

microRNA set: GO0048025 negative regulation of mrna splicing via spliceosome
